# medial fin development

Organism: Danio rerio
Source: FishEnrichr library Phenotype GeneRIF Predicted zscore
Set type: genes predicted for the term from their co-expression with genes already linked to it

Genes (88):
meis1b, gap43, angptl2b, fli1, sfrp5, boc, dlx1a, epha4a, notch3, pcdh18b, mmp2, nog2, ntn1b, hoxd4a, jdp2b, sfrp2, hapln1a, gbx2, bhlhe22, dlx2a, dla, eno2, snap25a, wls, s100b,
fzd7a, gsk3ba, jag1b, dlx6a, dlx3b, sp9, cyp26b1, en2a, sox9a, shox, mdka, nr2f2, grem2b, cxcl12b, nanos1, hey1, slc1a2b, cdon, ackr3b, sox5, dlx5a, zeb1b, jun, hes1, cdh2,
zbtb4, znf503, nr2f1b, pdgfra, mmp14b, itga8, hand2, ebf2, slc4a4a, prdx1, fabp7a, adgra2, dcaf7, nr2f1a, foxc1b, mmp14a, barx1, yap1, twist1a, gal, fgfr2, sgcd, dlx4b, canx, lpar1,
s1pr1, pax9, ednraa, pou3f2b, mlc1, ccdc136b, tbx2b, gli2a, mbpa, fzd2, ascl1a, fosab, flot2a
